Gene list: 18794137-SuppTable1a
Species: Homo sapiens
Database: Harmonizome dataset GeneSigDB Published Gene Signatures
Study: PMID:18794137
Link: http://genesigdb.org/genesigdb/signaturedetail.jsp?signatureId=18794137-SuppTable1a
Set type: PubMedID
Association: gene-PubMedID associations by PubMedID of publication reporting gene signature
Measurement: association by data aggregation

Genes (523):
ZNF711, TAF3, NRIP1, ELF1, IRX2, SNRPD2, TP53, CXCL12, PDZK1, SEMA3B, EGR3, SUPT16H, BMP8B, THYN1, LARGE1, HDAC11, FYB2, COPS2, HUWE1, POT1, RWDD2B, PTTG1, BMERB1, FKBP5, MEST,
ZMIZ2, ZIC2, SEMA6A, RBPMS, HMGB2, MAP3K1, AREG, PARP1, EPPK1, TPX2, RHBDF2, ZBED3, GSTK1, SLC24A3, ENTREP1, PPP1R18, SNRPEP2, PTGER4, CAMTA1, DTD1, RHNO1, DAZAP1, NR2C2AP, DTNA, RSU1,
THSD4, ADAMTS19, ZNF114, ACTMAP, RHOBTB3, NAT10, MRPS25, PLCB1, TGIF2, ZBTB2, SNX10, EVL, NHP2, HMCN1, ESR1, SRM, LPCAT1, TRIM59, RIPK2, MAMLD1, LYPD6, L1CAM, AIDA, DSCAM, HOMER3,
MAP4, DUT, ZNF22, DHPS, GRIA2, IRX4, SARS1, NOP53, ARHGEF2, ARMCX1, MSI2, IMPDH2, PPP2R3A, UBQLN4, TBC1D9, HACD1, EIF3M, PTPRG, SLC7A1, PABPC4, GATA3, TCEAL1, TFAP2C, NRCAM, RRS1,
QSER1, PPM1K, LMBR1, DCAF4, SYTL2, DLC1, DCPH1, CPNE1, SYTL4, CALHM2, PKIB, GOLIM4, PTBP1, INPP4B, CCNB1IP1, ITGA2, SNHG32, ARHGAP36, SNHG6, MRPL51, ELP2, LTBP1, TUBB, CISH, PRSS23,
ATIC, HNRNPA0, NRARP, UBE2E2, XRCC5, PPP2R5E, SYBU, COL4A6, PMVK, MEX3C, ZFP1, VPS72, HAUS4, IGSF1, CEP68, PDCD4, HPS3, ARL3, FREM2, BCL2, WDR89, RPS9, H2AJ, TMT1A, AGR3,
RIDA, DAXX, ENPEP, TTL, CCDC112, DHTKD1, SIGLEC15, DOCK8, CA12, BATF, ANXA6, ANKRD28, ESD, HNRNPA1P3, BICD1, ASPM, UTP14A, RNF44, SDAD1, ELAPOR2, CCDC83, STARD13, CLK2, MAPT, APEX1,
PALLD, LRRFIP2, NOP58, ZNF516, NEDD8-MDP1, DKK1, TRPC6, TBL1X, SLC7A2, ZCCHC24, GTF3A, ABCA12, ARID2, SULT2B1, ECI2, LGALS1, BMPER, FSTL3, MSRB2, ZNF385B, TMPRSS3, PABPC1L, RSRC1, SYTL5, TPBG,
VXN, DNAJC12, ATP5PO, FUT8, HDDC2, AP1S2, FAXDC2, PPAN, PTEN, FARSB, SGPP1, KLK10, ZBTB10, NPY1R, FKBP4, GSTZ1, RPF1, MTHFD1, ARPC5, MIS18BP1, VGF, DHRS7, MCM7, CD99, CALCR,
MYO5A, SCUBE2, HSPB1, BZW2, NAB2, TOP1MT, UTP14C, OSBPL6, GABPB2, PRMT5, EIF2S1, PA2G4, COL12A1, XIST, SULF1, CADM1, ADISSP, DMKN, BTG2, MEGF6, FLNB, RIMS2, MARVELD1, NHP2P2, ATXN1,
CCNB2, AURKB, FLNA, SLC39A6, NCKAP5, HMMR, BARD1, METTL3, DENND5A, TKFC, NUDT21, DYNLT3, RAMP3, GPX8, PYROXD2, GAS5, ESYT1, DDX27, TNNT1, MYOF, SYNPO2, SRGAP2, MIR106B, ADCY1, HOXC6,
TPD52L1, PIP4K2A, SMYD3, TBC1D5, SIAH2, OLFM1, SVIL, KIF3C, SHMT2, KLK11, RPL19, RPL22L1, PCP4, PBX1, IRS1, NAP1L2, NXT1, MAPKAPK2, RTN2, MREG, ARHGAP24, KLHDC3, SYT1, DPH5, GPRASP2,
MYC, ASNS, POLD2, LDOC1, FEZ1, FADS3, LAMP2, NDUFAF4, MTCL2, RABEP1, GINS3, UBAP2, FKBP3, PGR, FBXL6, CBL, RALGPS2, CMSS1, CENPF, PABPN1, AFF3, SLC38A1, ABCC13, DOK7, ADCY3,
SLC5A6, CSTA, BDH2, TMEM64, KCTD15, TEX10, OSR2, PRMT2, RAB31, PRR11, GINS1, NFIB, TNPO2, ADGRG6, PROSER2, STC2, YDJC, SGF29, AARS1, POLR1G, RNF168, CRISPLD2, JARID2, RERG, BBIP1,
WWOX, PRORP, VEPH1, PMP22, TIAM1, SLC38A2, JUP, IL1RN, PCK2, MED13L, EFHD1, NECAB1, IGF1R, DLG2, UBE2T, MDFIC, NBPF8, MMS19, MRPS21, DUSP23, SNAI2, FGFR2, COL5A1, SOX3, PPP1R35,
CDKN3, CAP2, PPP1R1C, SLC35F6, PAWR, FTO, MGP, ERBB4, SOX12, MRPL24, WDR4, HEY2, WASF1, ST13, C1orf226, POLR1H, ADK, SLC37A4, NLN, MB21D2, EPS15L1, CAV1, RMND1, ERC1, FBL,
TCAF1, CA2, SLC29A1, OGT, SH3BP5, ANP32B, NUSAP1, PRDX6, DLG5, KIF20A, TCEAL4, RAB29, ISOC1, RRP1B, GPER1, SNX24, SLC27A6, CDK4, APBB2, IQGAP3, ARL2, COL4A5, C19orf48P, BCL11B, MRPL52,
PLP2, ELOVL2, CDK2, ARMC10, DCTPP1, LGALS7B, PPP1R12A, DHX33, SNORD65, RBMX, DSP, NTAN1, KIF4A, TBCB, IPO5, MCM4, PISD, ATF5, ATRNL1, COMMD6, ADSL, C1QTNF6, EMB, FHL1, ZNF703,
PRLR, HIRIP3, MID1IP1, ELP6, FAM120AOS, JAK1, NUAK1, GPATCH4, GTPBP3, CELSR2, PHF19, TUBB6, KCNJ15, AHNAK2, JPX, SGK3, UGDH, HMGN4, H4C12, ELAPOR1, FRMD6, CDC25B, TET2, SOCS2, PAICS,
TPM3, RBBP8, SNHG7, PRKRA, DST, SFXN3, RBM8A, SPIN1, UBE2C, TMEM164, TEAD4, HPRT1, GFRA1, MYBL1, KYNU, PVT1, FAM178B, ABI2, FZD3, RPS12, JDP2, SFXN2, POTEM, EMP2, RPS4X,
NADSYN1, CCDC85B, UBA5, BCS1L, RMI2, PAPSS1, RPS23, WWP1, EEIG2, UNG, MCM3, RAB30, SEMA3D, LDLRAD3, NR2F2, ACSS3, ATP8B2, TTLL12, CDH3, GREB1, ABAT, STMN3, CAD
